Organism: Homo sapiens
Source: Harmonizome dataset GO Biological Process Annotations
Set type: biological process
Association: gene-biological process associations from curated gene annotations
Measurement: association by literature curation

Genes (11):
- BMP6 (bone morphogenetic protein 6)
- C1QTNF1 (C1q and TNF related 1)
- CRH (corticotropin releasing hormone)
- CRHR1 (corticotropin releasing hormone receptor 1)
- CRY1 (cryptochrome circadian regulator 1)
- GAL (galanin and GMAP prepropeptide)
- GALR1 (galanin receptor 1)
- GHRL (ghrelin and obestatin prepropeptide)
- POMC (proopiomelanocortin)
- PTPN11 (protein tyrosine phosphatase non-receptor type 11)
- TAC1 (tachykinin precursor 1)

Gene set: regulation of corticosteroid hormone secretion
Any process that modulates the frequency, rate or extent of corticosteroid hormone secretion. (Gene Ontology, GO_2000846)
Link: http://amigo.geneontology.org/amigo/term/GO:2000846
